# G protein-coupled receptor heterodimeric complex (GO:0038039)

Organism: Mus musculus
Source: miEAA, GO Annotations indirect mature

microRNAs (4):
- mmu-miR-17-5p
- mmu-miR-301b-3p
- mmu-miR-7b-5p
- mmu-miR-425-5p
